microRNA set: DIAPH1
Species: Homo sapiens
Database: miEAA, miRTarBase mature

microRNAs (63):
hsa-let-7b-5p, hsa-let-7e-5p, hsa-miR-1178-5p, hsa-miR-1228-3p, hsa-miR-1233-5p, hsa-miR-127-5p, hsa-miR-1293, hsa-miR-1306-5p, hsa-miR-130b-5p, hsa-miR-15a-5p, hsa-miR-15b-5p, hsa-miR-16-5p, hsa-miR-185-5p, hsa-miR-18a-5p, hsa-miR-195-5p, hsa-miR-1972, hsa-miR-2116-3p, hsa-miR-2278, hsa-miR-2355-3p, hsa-miR-23b-3p, hsa-miR-2467-5p, hsa-miR-27b-3p, hsa-miR-297, hsa-miR-3183, hsa-miR-320a-3p,
hsa-miR-328-3p, hsa-miR-342-3p, hsa-miR-3674, hsa-miR-3677-5p, hsa-miR-3928-5p, hsa-miR-3944-5p, hsa-miR-424-5p, hsa-miR-4433b-5p, hsa-miR-4483, hsa-miR-4501, hsa-miR-4524b-3p, hsa-miR-4646-3p, hsa-miR-4690-5p, hsa-miR-4695-5p, hsa-miR-4701-5p, hsa-miR-4723-3p, hsa-miR-4753-3p, hsa-miR-497-5p, hsa-miR-4999-5p, hsa-miR-502-5p, hsa-miR-541-3p, hsa-miR-567, hsa-miR-588, hsa-miR-615-3p, hsa-miR-654-5p,
hsa-miR-6769a-5p, hsa-miR-6769b-3p, hsa-miR-6769b-5p, hsa-miR-6778-5p, hsa-miR-6800-3p, hsa-miR-6806-3p, hsa-miR-6817-3p, hsa-miR-6823-5p, hsa-miR-6838-5p, hsa-miR-6873-3p, hsa-miR-7110-3p, hsa-miR-92a-2-5p, hsa-miR-92a-3p
